Inh L3-6 Pax6 Linc01497 (id:317)
Homo sapiens, Enrichr library HuBMAP ASCT plus B augmented w RNAseq Coexpression

Set type: marker genes of a cell type
Resource: https://hubmapconsortium.github.io/ccf-asct-reporter/

Genes (99):
- RGS7BP (regulator of G protein signaling 7 binding protein)
- RAPGEF4 (Rap guanine nucleotide exchange factor 4)
- ABCA8 (ATP binding cassette subfamily A member 8)
- ADGRF5 (adhesion G protein-coupled receptor F5)
- SGIP1 (SH3GL interacting endocytic adaptor 1)
- C6 (complement C6)
- RHOJ (ras homolog family member J)
- FAM13C (family with sequence similarity 13 member C)
- PPP1R3C (protein phosphatase 1 regulatory subunit 3C)
- NCKAP1 (NCK associated protein 1)
- PLPP3 (phospholipid phosphatase 3)
- RBMS3 (RNA binding motif single stranded interacting protein 3)
- NFIB (nuclear factor I B)
- PTPN21 (protein tyrosine phosphatase non-receptor type 21)
- GALNT15 (polypeptide N-acetylgalactosaminyltransferase 15)
- PEG3 (paternally expressed 3)
- BGN (biglycan)
- PREX2 (phosphatidylinositol-3,4,5-trisphosphate dependent Rac exchange factor 2)
- CDH11 (cadherin 11)
- ECM2 (extracellular matrix protein 2)
- PALMD (palmdelphin)
- AQP7 (aquaporin 7)
- ADAMTS9 (ADAM metallopeptidase with thrombospondin type 1 motif 9)
- RGN (regucalcin)
- ZFHX4 (zinc finger homeobox 4)
- AGT (angiotensinogen)
- LIMCH1 (LIM and calponin homology domains 1)
- DST (dystonin)
- COL3A1 (collagen type III alpha 1 chain)
- ABI3BP (ABI family member 3 binding protein)
- ADGRL4 (adhesion G protein-coupled receptor L4)
- SORBS1 (sorbin and SH3 domain containing 1)
- ANGPTL2 (angiopoietin like 2)
- TNS2 (tensin 2)
- TF (transferrin)
- KALRN (kalirin RhoGEF kinase)
- GUCY1A2 (guanylate cyclase 1 soluble subunit alpha 2)
- TEK (TEK receptor tyrosine kinase)
- MAGI1 (membrane associated guanylate kinase, WW and PDZ domain containing 1)
- CADPS2 (calcium dependent secretion activator 2)
- CNTN3 (contactin 3)
- FBXL7 (F-box and leucine rich repeat protein 7)
- TMEM47 (transmembrane protein 47)
- ARHGEF12 (Rho guanine nucleotide exchange factor 12)
- CX3CL1 (C-X3-C motif chemokine ligand 1)
- C7 (complement C7)
- MASP1 (MBL associated serine protease 1)
- AQP1 (aquaporin 1 (Colton blood group))
- RUNX1T1 (RUNX1 partner transcriptional co-repressor 1)
- CFI (complement factor I)
- PARD3B (par-3 family cell polarity regulator beta)
- CGNL1 (cingulin like 1)
- APLNR (apelin receptor)
- LIFR (LIF receptor subunit alpha)
- RNF152 (ring finger protein 152)
- LAMA4 (laminin subunit alpha 4)
- CDH5 (cadherin 5)
- ELN (elastin)
- FZD4 (frizzled class receptor 4)
- THSD7A (thrombospondin type 1 domain containing 7A)
- DLC1 (DLC1 Rho GTPase activating protein)
- RNF180 (ring finger protein 180)
- SORBS2 (sorbin and SH3 domain containing 2)
- PHYHIPL (phytanoyl-CoA 2-hydroxylase interacting protein like)
- PDE1A (phosphodiesterase 1A)
- TACC2 (transforming acidic coiled-coil containing protein 2)
- IGF2 (insulin like growth factor 2)
- SVEP1 (sushi, von Willebrand factor type A, EGF and pentraxin domain containing 1)
- PTPRB (protein tyrosine phosphatase receptor type B)
- DMD (dystrophin)
- PPARGC1A (PPARG coactivator 1 alpha)
- KCNT2 (potassium sodium-activated channel subfamily T member 2)
- DIXDC1 (DIX domain containing 1)
- TJP1 (tight junction protein 1)
- SLC6A1 (solute carrier family 6 member 1)
- C1S (complement C1s)
- ITSN1 (intersectin 1)
- CRYAB (crystallin alpha B)
- IGFBP5 (insulin like growth factor binding protein 5)
- FGF14 (fibroblast growth factor 14)
- SPARCL1 (SPARC like 1)
- MAP1B (microtubule associated protein 1B)
- C1QTNF5 (C1q and TNF related 5)
- SEMA6D (semaphorin 6D)
- FAM107A (family with sequence similarity 107 member A)
- PLSCR4 (phospholipid scramblase 4)
- DDR2 (discoidin domain receptor tyrosine kinase 2)
- MPDZ (multiple PDZ domain crumbs cell polarity complex component)
- NFIA (nuclear factor I A)
- PROX1 (prospero homeobox 1)
- RGS5 (regulator of G protein signaling 5)
- LMOD1 (leiomodin 1)
- ADGRL2 (adhesion G protein-coupled receptor L2)
- SLIT3 (slit guidance ligand 3)
- DCN (decorin)
- CPE (carboxypeptidase E)
- RELN (reelin)
- IL33 (interleukin 33)
- CLEC14A (C-type lectin domain containing 14A)
